Organism: Rattus norvegicus
Source: Rat Genome Database disease ontology annotations
Evidence codes: IEP expression pattern

Genes annotated directly (3):
- Ifng (interferon gamma): IEP PMID:12017181
- Il1r1 (interleukin 1 receptor type 1): IEP PMID:19732182
- Tlr4 (toll-like receptor 4): IEP PMID:24267924

Disease: pulpitis
A dental pulp disease characterized by inflammation.
Identifier: DOID:11121
Synonyms: endodontic inflammation; endodontic inflammations; pulpitides
Parent terms: is a dental pulp disease
